# CBWD1

Organism: Homo sapiens
Source: miEAA, NPInter mature

microRNAs (2):
hsa-miR-182-3p, hsa-miR-331-3p
